cecum inflammation
Mus musculus, Mouse Genome Informatics, Mammalian Phenotype annotations of single-gene genotypes

local accumulation of fluid, plasma proteins, and leukocytes in the cecum

Identifier: MP:0009481
Synonyms: caecum inflammation; cecitis; typhlenteritis; typhlitis; typhloenteritis
Parent terms: is a large intestinal inflammation

Genes whose perturbation gives this phenotype (10):
- Ccl3 (C-C motif chemokine ligand 3): Ccl3<tm1Unc>/Ccl3<tm1Unc> PMID:11875005
- Ccr1 (C-C motif chemokine receptor 1): Ccr1<tm1Cge>/Ccr1<tm1Cge> PMID:11875005
- Il10 (interleukin 10): Il10<tm1Cgn>/Il10<tm1Cgn> PMID:8770874; Il10<tm1Cgn>/Il10<tm1Cgn> PMID:19941312
- Il10ra (interleukin 10 receptor, alpha): Il10ra<tm1.2Jack>/Il10ra<tm1.2Jack> PMID:19941312
- Il2rg (interleukin 2 receptor, gamma chain): Il2rg<tm1Wjl>/Y PMID:7697543
- Il6st (interleukin 6 signal transducer): Il6st<tm1Ard>/Il6st<tm1Ard> PMID:11457894
- Nfkb1 (nuclear factor of kappa light polypeptide gene enhancer in B cells 1, p105): Nfkb1<tm1Bal>/Nfkb1<tm1Bal> PMID:11160181
- Prkdc (protein kinase, DNA activated, catalytic polypeptide): Prkdc<hanky>/Prkdc<hanky>
- Rc3h1 (RING CCCH (C3H) domains 1): Rc3h1<san>/Rc3h1<san> PMID:23451046
- Tgfb1 (transforming growth factor, beta 1): Tgfb1<tm1Rif>/Tgfb1<tm1Rif> PMID:19022904
